Organism: Gallus gallus
Source: Gene Ontology annotations
Aspect: biological process
Evidence codes: IEA electronic annotation

Genes annotated directly (1):
- PTEN (phosphatase and tensin homolog): involved in, IEA

GO term: negative regulation of keratinocyte migration
Any process that stops, prevents, or reduces the frequency, rate or extent of keratinocyte migration.
Identifier: GO:0051548
Synonyms: down regulation of keratinocyte migration; down-regulation of keratinocyte migration; downregulation of keratinocyte migration
Parent terms: is a negative regulation of epithelial cell migration; is a regulation of keratinocyte migration
Regulates: negatively regulates keratinocyte migration
